Set: nuclear inclusion body
Species: Homo sapiens
Database: Harmonizome dataset COMPARTMENTS Text-mining Protein Localization Evidence Scores
Description: An intranuclear focus at which aggregated proteins have been sequestered. (Gene Ontology, GO_0042405)
Set type: cellular component
Association: protein-cellular component associations from automated text-mining of biomedical literature
Measurement: association by text-mining

Genes (22):
- ATXN1 (ataxin 1)
- UHRF2 (ubiquitin like with PHD and ring finger domains 2)
- CUX2 (cut like homeobox 2)
- POU3F2 (POU class 3 homeobox 2)
- CEACAM6 (CEA cell adhesion molecule 6)
- IGHV3-30 (immunoglobulin heavy variable 3-30)
- HSPA8 (heat shock protein family A (Hsp70) member 8)
- ATXN3 (ataxin 3)
- GZMA (granzyme A)
- HDAC4 (histone deacetylase 4)
- PRF1 (perforin 1)
- NEUROD1 (neuronal differentiation 1)
- MYBPC1 (myosin binding protein C1)
- MYEF2 (myelin expression factor 2)
- HNRNPA1 (heterogeneous nuclear ribonucleoprotein A1)
- HSPA4 (heat shock protein family A (Hsp70) member 4)
- HTT (huntingtin)
- HLA-A (major histocompatibility complex, class I, A)
- B2M (beta-2-microglobulin)
- ALPG (alkaline phosphatase, germ cell)
- ALPL (alkaline phosphatase, biomineralization associated)
- ALPP (alkaline phosphatase, placental)
